Organism: Homo sapiens
Source: Enrichr library PFOCR Pathways 2023
Set type: genes read from a pathway figure of a published paper
Resource: https://pfocr.wikipathways.org/

Genes (46):
ABCG2 ACACA ADIPOQ ALK AMH APOB APOD AR ATM AURKA CARS1 CDK2 CHEK2 CRP CYP2E1 EGF EGFR EP300 ERBB2 FASN FGF21 GNAS GPT HFE HRAS
INS INS2 KRAS KRT18 LEP MSR1 MTOR MTTP MYC PGR POR PPARA PTEN RBP4 RETN SREBF1 TGFA TM6SF2 TNF TUT4 VEGFA

Set: PMC7240857 F1
Study: PMC7240857
